Phenotype: abnormal skin appearance
Species: Rattus norvegicus
Database: Rat Genome Database, Mammalian Phenotype annotations
Description: anomaly in the visual aspect of the skin
Identifier: MP:0009931
Parent terms: is a abnormal skin morphology
Child terms with annotated genes: wrinkled skin (2)

Genes whose perturbation gives this phenotype (1):
- Vdr (vitamin D receptor): PMID:32231239

Further genes annotated to more specific terms (2):
Hr, Dsg4
